SB 224289
Homo sapiens, Probes & Drugs

Targets (50):
- TP53 (tumor protein p53): biochemical pActivity 4.9
- CYP1A2 (cytochrome P450 family 1 subfamily A member 2): biochemical pActivity 4.4
- HIF1A (hypoxia inducible factor 1 subunit alpha): biochemical pActivity 4.5
- SLC6A4 (solute carrier family 6 member 4): biochemical pActivity 5.33
- CYP2C9 (cytochrome P450 family 2 subfamily C member 9): biochemical pActivity 5.1
- FPR3 (formyl peptide receptor 3): cellular pActivity 5.42
- CHRM5 (cholinergic receptor muscarinic 5): biochemical pActivity 6.46
- HTR7 (5-hydroxytryptamine receptor 7): biochemical pActivity 6.0
- DRD1 (dopamine receptor D1): biochemical pActivity 6.43
- PMP22 (peripheral myelin protein 22): biochemical pActivity 4.77
- LMNA (lamin A/C): biochemical pActivity 4.82
- HTR1D (5-hydroxytryptamine receptor 1D): antagonist; biochemical pActivity 6.3
- FPR1 (formyl peptide receptor 1): cellular pActivity 5.37
- HTR2C (5-hydroxytryptamine receptor 2C): antagonist; biochemical pActivity 5.95
- CYP3A4 (cytochrome P450 family 3 subfamily A member 4): biochemical pActivity 4.5
- APLNR (apelin receptor): cellular pActivity 5.44
- MAPK1 (mitogen-activated protein kinase 1): biochemical pActivity 4.5
- GPR183 (G protein-coupled receptor 183): cellular pActivity 5.19
- HTR1B (5-hydroxytryptamine receptor 1B): inverse agonist, antagonist; biochemical pActivity 8.4
- CYP2D6 (cytochrome P450 family 2 subfamily D member 6 (gene/pseudogene)): biochemical pActivity 4.5
- SLC6A3 (solute carrier family 6 member 3): biochemical pActivity 5.93
- FTL (ferritin light chain): biochemical pActivity 4.9
- LEF: biochemical pActivity 4.95
- CYP2C19 (cytochrome P450 family 2 subfamily C member 19): biochemical pActivity 5.4
- RECQL (RecQ like helicase): biochemical pActivity 4.8
- HTR2A (5-hydroxytryptamine receptor 2A): antagonist; biochemical pActivity 5.3
- CHRM2 (cholinergic receptor muscarinic 2): cellular pActivity 5.47
- HTR2B (5-hydroxytryptamine receptor 2B): antagonist; biochemical pActivity 5.9
- TSHR (thyroid stimulating hormone receptor): biochemical pActivity 5.1
- KMT2A (lysine methyltransferase 2A): biochemical pActivity 4.45
- FFP: biochemical pActivity 4.2
- GPR35 (G protein-coupled receptor 35): cellular pActivity 5.34
- ADRA2A (adrenoceptor alpha 2A): biochemical pActivity 5.61
- DRD5 (dopamine receptor D5): biochemical pActivity 5.97
- RORC (RAR related orphan receptor C): biochemical pActivity 4.53
- GMNN (geminin DNA replication inhibitor): biochemical pActivity 4.8
- CHRM1 (cholinergic receptor muscarinic 1): biochemical pActivity 5.9
- ADRA1D (adrenoceptor alpha 1D): biochemical pActivity 5.68
- THPO (thrombopoietin): biochemical pActivity 4.9
- SLC6A2 (solute carrier family 6 member 2): biochemical pActivity 5.76
- POLB (DNA polymerase beta): biochemical pActivity 4.4
- CHRM3 (cholinergic receptor muscarinic 3): biochemical pActivity 6.03
- MEN1 (menin 1): biochemical pActivity 5.1
- HTR4 (5-hydroxytryptamine receptor 4): biochemical pActivity 5.69
- GPR65 (G protein-coupled receptor 65): cellular pActivity 5.39
- TMEM97 (transmembrane protein 97): biochemical pActivity 6.3
- SIGMAR1 (sigma receptor chaperone 1): biochemical pActivity 5.36
- MAPT (microtubule associated protein tau): biochemical pActivity 4.7
- HTR6 (5-hydroxytryptamine receptor 6): biochemical pActivity 5.67
- ADRA2B (adrenoceptor alpha 2B): biochemical pActivity 5.66
